# hypotrichosis 15

Organism: Mus musculus
Source: Alliance of Genome Resources disease annotations
Evidence codes: IEA electronic annotation

A hypotrichosis that is characterized by sparse or absent hair on the scalp and/or body, and eyebrows and eyelashes may be sparse or absent as well that has material basis in homozygous mutation in the C3ORF52 gene on chromosome 3q13.

Associated genes (1):
- BC016579 (cDNA sequence, BC016579): implicated via orthology, IEA based on C3orf52 (Hsa)

Identifier: DOID:0060968
Synonyms: HYPT15
Parent terms: is a autosomal recessive disease; is a hypotrichosis
